GO term: filopodium membrane
Species: Danio rerio
Database: Gene Ontology annotations
Description: The portion of the plasma membrane surrounding a filopodium.
Identifier: GO:0031527
Parent terms: is a cell projection membrane; part of filopodium
Aspect: cellular component
Evidence codes: IEA electronic annotation

Genes annotated directly: located in, IEA (8):
antxr1c, palm1a, palm1b, antxr1d, gap43, antxr1b, antxr1a, vaspb
